# ITP diphosphatase activity

Organism: Xenopus tropicalis
Source: Gene Ontology annotations
Aspect: molecular function
Evidence codes: IBA biological aspect of ancestor; IEA electronic annotation

Catalysis of the reaction: ITP + H2O = IMP + H+ + diphosphate.

Genes annotated directly (1):
- itpa (inosine triphosphatase): enables, IEA; IBA

Identifier: GO:0036220
Synonyms: inosine-5'-triphosphate pyrophosphohydrolase activity; ITP pyrophosphatase activity
Parent terms: is a nucleoside triphosphate diphosphatase activity
